# snRNA transcription (GO:0009301)

Organism: Homo sapiens
Source: miEAA, GO Annotations indirect mature

microRNAs (85):
- hsa-miR-1206
- hsa-miR-1236-3p
- hsa-miR-1238-3p
- hsa-miR-1247-3p
- hsa-miR-1271-3p
- hsa-miR-1285-5p
- hsa-miR-1827
- hsa-miR-183-5p
- hsa-miR-1910-3p
- hsa-miR-192-5p
- hsa-miR-19a-3p
- hsa-miR-19b-3p
- hsa-miR-214-5p
- hsa-miR-215-5p
- hsa-miR-219b-3p
- hsa-miR-2467-3p
- hsa-miR-29b-2-5p
- hsa-miR-302f
- hsa-miR-3122
- hsa-miR-3160-3p
- hsa-miR-3162-3p
- hsa-miR-320a-3p
- hsa-miR-324-5p
- hsa-miR-342-3p
- hsa-miR-3612
- hsa-miR-3655
- hsa-miR-377-3p
- hsa-miR-377-5p
- hsa-miR-382-5p
- hsa-miR-3913-5p
- hsa-miR-4257
- hsa-miR-4267
- hsa-miR-4268
- hsa-miR-4436b-5p
- hsa-miR-4487
- hsa-miR-450a-1-3p
- hsa-miR-455-3p
- hsa-miR-4639-3p
- hsa-miR-4649-3p
- hsa-miR-4722-5p
- hsa-miR-4738-3p
- hsa-miR-4738-5p
- hsa-miR-4753-3p
- hsa-miR-4768-3p
- hsa-miR-4789-3p
- hsa-miR-515-5p
- hsa-miR-5186
- hsa-miR-519e-5p
- hsa-miR-548az-5p
- hsa-miR-548n
- hsa-miR-548t-5p
- hsa-miR-550a-3-5p
- hsa-miR-550a-5p
- hsa-miR-558
- hsa-miR-5586-3p
- hsa-miR-564
- hsa-miR-6086
- hsa-miR-6089
- hsa-miR-629-3p
- hsa-miR-6499-3p
- hsa-miR-650
- hsa-miR-6509-3p
- hsa-miR-6511a-5p
- hsa-miR-6513-5p
- hsa-miR-6514-3p
- hsa-miR-6515-3p
- hsa-miR-6516-5p
- hsa-miR-659-3p
- hsa-miR-665
- hsa-miR-670-3p
- hsa-miR-6736-3p
- hsa-miR-6746-5p
- hsa-miR-6767-3p
- hsa-miR-6771-5p
- hsa-miR-6808-5p
- hsa-miR-6809-3p
- hsa-miR-6811-3p
- hsa-miR-6853-3p
- hsa-miR-6893-5p
- hsa-miR-7106-3p
- hsa-miR-7160-5p
- hsa-miR-7977
- hsa-miR-8485
- hsa-miR-940
- hsa-miR-942-5p
